Organism: Dictyostelium discoideum
Source: Gene Ontology annotations
Aspect: biological process
Evidence codes: IMP mutant phenotype

Genes annotated directly (2):
- hd (Huntingtin family protein): acts upstream of or within, IMP (part of chemotaxis to cAMP) PMID:25149514
- nhe1 (Na-H exchanger): acts upstream of or within, IMP (part of chemotaxis to cAMP) PMID:21239624

GO term: response to potassium ion
Any process that results in a change in state or activity of a cell or an organism (in terms of movement, secretion, enzyme production, gene expression, etc.) as a result of a potassium ion stimulus.
Identifier: GO:0035864
Synonyms: response to K+ ion; response to potassium
Parent terms: is a response to metal ion
Child terms with annotated genes: cellular response to potassium ion (1)
